Relations of Homo sapiens SRSF5 in curated interaction databases, through Pathway Commons

SRSF5 interacts with AAR2 (BioGRID) [PMID 28515276, 35831314]; ABT1 (BioGRID) [PMID 33961781]; ACE2 (BioGRID) [PMID 36057605]; ACTA2 (BioGRID) [PMID 33961781]; ADARB1 (BioGRID) [PMID 33961781]; AKAP17A (BioGRID) [PMID 33961781]; AKT1 (BioGRID) [PMID 36736316]; AKT2 (BioGRID) [PMID 36736316]; ANLN (BioGRID) [PMID 31586073]; APEX1 (BioGRID) [PMID 28986522]; APOBEC3F (BioGRID) [PMID 33961781]; ARHGAP20 (IntAct/BioGRID) [PMID 32203420]; ARIH2 (BioGRID) [PMID 31253590]; ATF1 (BioGRID) [PMID 29884807]; ATG16L1 (BioGRID) [PMID 30196744]; ATP6V1C1 (BioGRID) [PMID 22939629]; BAP1 (BioGRID) [PMID 35446349]; BARD1 (BioGRID) [PMID 22990118]; BEND7 (BioGRID) [PMID 33961781]; BIRC3 (BioGRID) [PMID 30948266]; BMI1 (IntAct) [PMID 34316702]; BMS1 (BioGRID) [PMID 33961781]; BOP1 (BioGRID) [PMID 33961781]; BRD7 (BioGRID) [PMID 30940648]; BRIX1 (BioGRID) [PMID 33961781].
SRSF5 interacts with BTF3 (BioGRID) [PMID 33644029]; BUD13 (BioGRID) [PMID 33961781]; CALM1 (BioGRID) [PMID 15840729]; CALM2 (BioGRID) [PMID 15840729]; CALM3 (BioGRID) [PMID 15840729]; CAND1 (IntAct/BioGRID) [PMID 21145461]; CBX6 (BioGRID) [PMID 33961781]; CCDC137 (BioGRID) [PMID 33961781]; CCDC86 (BioGRID) [PMID 33961781]; CCNF (BioGRID) [PMID 36114006]; CCNL1 (IntAct) [PMID 18216018]; CCNL2 (IntAct) [PMID 18216018]; CCR2 (IntAct/BioGRID) [PMID 28298427]; CD101 (IntAct/BioGRID/HPRD) [PMID 16169070]; CDC5L (BioGRID) [PMID 22939629]; CDK12 (BioGRID) [PMID 33961781]; CDK13 (BioGRID) [PMID 33961781]; CDX1 (IntAct/BioGRID) [PMID 28514442]; CEBPZ (BioGRID) [PMID 33961781]; CENPN (BioGRID) [PMID 33961781]; CENPP (BioGRID) [PMID 33961781]; CENPQ (BioGRID) [PMID 33961781]; CENPT (BioGRID) [PMID 33961781]; CENPU (BioGRID) [PMID 33961781]; CHD3 (BioGRID) [PMID 28977666].
SRSF5 interacts with CHD4 (BioGRID) [PMID 28977666]; CHERP (BioGRID) [PMID 33961781]; CHMP4B (BioGRID) [PMID 31586073]; CHMP4C (BioGRID) [PMID 31586073]; CIT (BioGRID) [PMID 31586073]; CLK1 (BioGRID) [PMID 26167880, 33961781]; CLK3 (BioGRID) [PMID 33961781]; CLK4 (BioGRID) [PMID 33961781]; CMSS1 (BioGRID) [PMID 33961781]; CMTR1 (BioGRID) [PMID 30320910]; COPS5 (IntAct/BioGRID) [PMID 21145461]; CTCF (BioGRID) [PMID 33961781]; CUL1 (IntAct/BioGRID) [PMID 21145461]; CUL3 (IntAct/BioGRID) [PMID 21145461, 35563538]; CYLD (BioGRID) [PMID 27591049]; DAP3 (BioGRID) [PMID 33961781]; DDRGK1 (BioGRID) [PMID 32807901]; DDX10 (BioGRID) [PMID 33961781]; DDX18 (BioGRID) [PMID 33961781]; DDX21 (BioGRID) [PMID 22939629, 33961781]; DDX24 (BioGRID) [PMID 33961781, 35864588]; DDX27 (BioGRID) [PMID 33961781]; DDX31 (BioGRID) [PMID 33961781]; DDX3X (BioGRID) [PMID 22939629]; DDX41 (IntAct) [PMID 25920683].
SRSF5 interacts with DDX50 (BioGRID) [PMID 33961781]; DDX51 (BioGRID) [PMID 33961781]; DDX54 (BioGRID) [PMID 33961781]; DDX56 (BioGRID) [PMID 33961781]; DHX15 (BioGRID) [PMID 22939629]; DHX30 (BioGRID) [PMID 33961781]; DHX36 (BioGRID) [PMID 33961781]; DHX37 (BioGRID) [PMID 33961781]; DHX57 (BioGRID) [PMID 33961781]; DKC1 (BioGRID) [PMID 33961781]; DOCK8 (IntAct/BioGRID) [PMID 32203420]; DOT1L (BioGRID) [PMID 35850772]; DUSP5 (BioGRID) [PMID 28675297]; DUX4 (IntAct/BioGRID) [PMID 26816005]; DYRK1A (BioGRID) [PMID 14623875]; EBNA1BP2 (BioGRID) [PMID 33961781]; ECT2 (BioGRID) [PMID 31586073, 32929379]; EFTUD2 (BioGRID) [PMID 28515276]; EIF3D (BioGRID) [PMID 26344197]; EIF4A3 (BioGRID) [PMID 22939629, 23084401]; ELAVL1 (BioGRID) [PMID 22939629]; ENOX1 (BioGRID) [PMID 33961781]; ENOX2 (BioGRID) [PMID 33961781]; EP300 (BioGRID) [PMID 33742100]; ESR1 (IntAct/BioGRID) [PMID 21182205].
SRSF5 interacts with ESR2 (IntAct/BioGRID) [PMID 21182203, 25604459, 29509190]; EWSR1 (BioGRID) [PMID 22939629]; EZH2 (BioGRID) [PMID 36517590]; FAM111A (BioGRID) [PMID 33961781]; FBLL1 (BioGRID) [PMID 33961781]; FBXW7 (BioGRID) [PMID 33658012]; FGFBP1 (BioGRID) [PMID 33961781]; FLII (IntAct/BioGRID) [PMID 26496610]; FTSJ3 (BioGRID) [PMID 33961781]; FUS (BioGRID) [PMID 29884807]; FZR1 (BioGRID) [PMID 33306668]; GABARAP (IntAct) [PMID 20562859]; GABARAPL1 (IntAct) [PMID 20562859]; GABARAPL2 (IntAct) [PMID 20562859]; GADD45GIP1 (BioGRID) [PMID 33961781]; GAPDHS (BioGRID) [PMID 33961781]; GLE1 (BioGRID) [PMID 33961781]; GLYR1 (BioGRID) [PMID 33961781]; GNL2 (BioGRID) [PMID 33961781]; GTF3C1 (BioGRID) [PMID 22939629]; GTPBP10 (BioGRID) [PMID 33961781]; GTPBP4 (BioGRID) [PMID 33961781]; H1-0 (BioGRID) [PMID 33961781]; H1-1 (BioGRID) [PMID 33961781]; H1-10 (BioGRID) [PMID 33961781].
SRSF5 interacts with H1-2 (BioGRID) [PMID 33961781]; H1-3 (BioGRID) [PMID 33961781]; H1-4 (BioGRID) [PMID 33961781]; H2AC11 (BioGRID) [PMID 33961781]; H2AC13 (BioGRID) [PMID 33961781]; H2AC15 (BioGRID) [PMID 33961781]; H2AC16 (BioGRID) [PMID 33961781]; H2AC17 (BioGRID) [PMID 33961781]; H2AC21 (BioGRID) [PMID 33961781]; H2BC18 (BioGRID) [PMID 33961781]; H4C1 (BioGRID) [PMID 30804502]; H4C11 (BioGRID) [PMID 30804502]; H4C12 (BioGRID) [PMID 30804502]; H4C13 (BioGRID) [PMID 30804502]; H4C14 (BioGRID) [PMID 30804502]; H4C15 (BioGRID) [PMID 30804502]; H4C16 (BioGRID) [PMID 30804502]; H4C2 (BioGRID) [PMID 30804502]; H4C3 (BioGRID) [PMID 30804502]; H4C4 (BioGRID) [PMID 30804502]; H4C5 (BioGRID) [PMID 30804502]; H4C6 (BioGRID) [PMID 30804502]; H4C8 (BioGRID) [PMID 30804502]; H4C9 (BioGRID) [PMID 30804502]; HDGF (IntAct/BioGRID) [PMID 21907836].
SRSF5 interacts with HDLBP (BioGRID) [PMID 36244648]; HIF1AN (IntAct) [PMID 29426014]; HIPK3 (BioGRID) [PMID 16000324]; HMGB1 (IntAct/BioGRID) [PMID 29721183]; HMGN4 (BioGRID) [PMID 33961781]; HNF4A (BIND) [PMID 14988562]; HNRNPA0 (BioGRID) [PMID 22939629]; HNRNPA2B1 (BioGRID) [PMID 22939629]; HNRNPC (BioGRID) [PMID 33961781]; HNRNPH1 (BioGRID) [PMID 26760575]; HNRNPM (BioGRID) [PMID 22939629]; HNRNPR (BioGRID) [PMID 22939629]; HP1BP3 (BioGRID) [PMID 33961781]; HUWE1 (BioGRID) [PMID 25147182]; IFI16 (BioGRID) [PMID 31665637]; IK (BioGRID) [PMID 22939629]; IKBIP (BioGRID) [PMID 22939629]; IL17B (BioGRID) [PMID 33961781]; ILF2 (BioGRID) [PMID 22939629]; ILF3 (BioGRID) [PMID 22939629]; IMP4 (BioGRID) [PMID 33961781]; ITFG1 (BioGRID) [PMID 25437307]; JUN (IntAct) [PMID 25609649]; KIF14 (BioGRID) [PMID 31586073]; KIF20A (BioGRID) [PMID 31586073].
SRSF5 interacts with KIF23 (BioGRID) [PMID 31586073]; KMT2A (BioGRID) [PMID 33961781]; KNOP1 (BioGRID) [PMID 33961781]; KRI1 (BioGRID) [PMID 33961781]; KRR1 (BioGRID) [PMID 33961781]; LARP1 (BioGRID) [PMID 33961781]; LARP1B (BioGRID) [PMID 33961781]; LARP7 (BioGRID) [PMID 29845934, 33961781]; LIN28A (IntAct/BioGRID) [PMID 33961781, 34816099]; LIN28B (BioGRID) [PMID 33961781]; LLPH (BioGRID) [PMID 33961781]; LMNA (BioGRID) [PMID 25948554]; LRRK2 (IntAct) [PMID 31046837]; LYAR (BioGRID) [PMID 33961781]; MAFB (BioGRID) [PMID 31822558]; MAGEB2 (BioGRID) [PMID 33961781]; MAGOH (BioGRID) [PMID 23084401]; MAK16 (BioGRID) [PMID 33961781]; MAP2K1 (IntAct/BioGRID) [PMID 31980649]; MAP3K14 (IntAct/BioGRID) [PMID 30833792]; MAPK14 (IntAct/BioGRID) [PMID 18230642, 18624398]; MAPK6 (IntAct/BioGRID) [PMID 21900206]; MARCHF5 (BioGRID) [PMID 34747980]; MAX (BIND) [PMID 12808131]; MCF2L2 (IntAct/BioGRID) [PMID 32203420].
SRSF5 interacts with MED20 (IntAct/BioGRID) [PMID 25281560]; MED4 (IntAct/BioGRID) [PMID 25281560]; MEN1 (BioGRID) [PMID 35850772]; MEPCE (BioGRID) [PMID 33961781]; MKI67 (IntAct/BioGRID) [PMID 26949251]; MOV10 (BioGRID) [PMID 22939629, 33961781]; MRPL1 (BioGRID) [PMID 33961781]; MRPL13 (BioGRID) [PMID 33961781]; MRPL15 (BioGRID) [PMID 33961781]; MRPL16 (BioGRID) [PMID 33961781]; MRPL20 (BioGRID) [PMID 33961781]; MRPL24 (BioGRID) [PMID 33961781]; MRPL28 (BioGRID) [PMID 33961781]; MRPL30 (BioGRID) [PMID 33961781]; MRPL32 (BioGRID) [PMID 33961781]; MRPL38 (BioGRID) [PMID 33961781]; MRPL4 (BioGRID) [PMID 33961781]; MRPL44 (BioGRID) [PMID 33961781]; MRPL47 (BioGRID) [PMID 33961781]; MRPL50 (BioGRID) [PMID 33961781]; MRPL52 (BioGRID) [PMID 33961781]; MRPL9 (BioGRID) [PMID 33961781]; MRPS10 (BioGRID) [PMID 33961781]; MRPS11 (BioGRID) [PMID 33961781]; MRPS18B (BioGRID) [PMID 33961781].
SRSF5 interacts with MRPS18C (BioGRID) [PMID 33961781]; MRPS2 (BioGRID) [PMID 33961781]; MRPS22 (BioGRID) [PMID 33961781]; MRPS25 (BioGRID) [PMID 33961781]; MRPS26 (BioGRID) [PMID 33961781]; MRPS31 (BioGRID) [PMID 33961781]; MRPS35 (BioGRID) [PMID 33961781]; MRPS7 (BioGRID) [PMID 33961781]; MRPS9 (BioGRID) [PMID 33961781]; MSH2 (BioGRID) [PMID 22939629]; MTDH (IntAct/BioGRID) [PMID 34591612]; MTMR2 (BioGRID) [PMID 28675297]; MYBBP1A (BioGRID) [PMID 33961781]; MYC (BIND/BioGRID) [PMID 12808131, 35013218]; MYCN (BioGRID) [PMID 35013218]; MYH9 (BioGRID) [PMID 26344197]; MYO18A (BioGRID) [PMID 33961781]; NCBP1 (IntAct) [PMID 32960270]; NCBP3 (IntAct) [PMID 32960270]; NCL (BioGRID) [PMID 26344197]; NEIL1 (BioGRID) [PMID 33961781]; NHP2 (BioGRID) [PMID 33961781]; NIFK (BioGRID) [PMID 33961781]; NIP7 (BioGRID) [PMID 33961781]; NKRF (BioGRID) [PMID 33961781].
SRSF5 interacts with NLE1 (BioGRID) [PMID 33961781]; NLRP7 (BioGRID) [PMID 33838681]; NMRAL1 (BioGRID) [PMID 31796584]; NOC2L (BioGRID) [PMID 33961781]; NOC3L (BioGRID) [PMID 33961781]; NOL10 (BioGRID) [PMID 33961781]; NOL12 (BioGRID) [PMID 33961781]; NOP16 (BioGRID) [PMID 33961781]; NOP2 (BioGRID) [PMID 33961781]; NOP53 (BioGRID) [PMID 33961781]; NPM1 (BioGRID) [PMID 33961781]; NPM3 (BioGRID) [PMID 33961781]; NR3C1 (IntAct) [PMID 20195357]; NSA2 (BioGRID) [PMID 33961781]; NSD2 (BioGRID) [PMID 33961781]; NSUN4 (BioGRID) [PMID 33961781]; NTRK1 (BioGRID) [PMID 25921289]; NUPR1 (BioGRID) [PMID 32780723]; OASL (IntAct/BioGRID) [PMID 30833792]; ODF2 (IntAct) [PMID 35709258]; OLFM2 (IntAct/BioGRID) [PMID 16169070]; OTUD3 (BioGRID) [PMID 31266968]; PAK1 (IntAct/DIP) [PMID 17389360]; PAK1IP1 (BioGRID) [PMID 33961781]; PAK4 (IntAct) [PMID 29100370].
SRSF5 interacts with PAXIP1 (BioGRID) [PMID 22990118]; PHB1 (BioGRID) [PMID 27025967]; PHGDH (BioGRID) [PMID 22939629]; PIH1D1 (BioGRID) [PMID 28515276]; PKP3 (BIND) [PMID 12707304]; PLEKHA4 (BioGRID) [PMID 31091453]; POP1 (BioGRID) [PMID 33961781]; PPAN (BioGRID) [PMID 33961781]; PPARGC1A (BioGRID/HPRD) [PMID 10983978]; PPIE (BioGRID) [PMID 27684187]; PPIG (BioGRID) [PMID 33961781]; PPP1CA (BioGRID) [PMID 22939629]; PPP1CC (BioGRID) [PMID 30344098]; PPP3CB (BioGRID) [PMID 22863883]; PRC1 (BioGRID) [PMID 31586073]; PRDM10 (BioGRID) [PMID 33961781]; PRDM15 (BioGRID) [PMID 33961781]; PRKN (BioGRID) [PMID 35256949]; PRKRA (BioGRID) [PMID 33961781]; PRP4K (BioGRID) [PMID 33961781]; PRPF19 (BioGRID) [PMID 22939629]; PRPF3 (BioGRID) [PMID 22939629]; PRPF38A (IntAct/BioGRID) [PMID 27173435]; PRPF6 (BioGRID) [PMID 22939629]; PRPF8 (BioGRID) [PMID 28515276].
SRSF5 interacts with PRPH2 (BioGRID) [PMID 30819798]; PSAP (BioGRID) [PMID 22939629]; PTBP1 (BioGRID) [PMID 22939629]; PTCD1 (BioGRID) [PMID 33961781]; PTCD3 (BioGRID) [PMID 33961781]; PTPN6 (BioGRID) [PMID 27432908, 28675297]; PUM3 (BioGRID) [PMID 33961781]; PURA (BioGRID) [PMID 33961781]; PURG (BioGRID) [PMID 33961781]; RAF1 (BioGRID) [PMID 36244648]; RARA (BioGRID) [PMID 33961781]; RBM19 (BioGRID) [PMID 33961781]; RBM28 (BioGRID) [PMID 33961781]; RBM34 (BioGRID) [PMID 33961781]; RBMX2 (BioGRID) [PMID 33961781]; RCC2 (BioGRID) [PMID 22939629]; REST (BioGRID) [PMID 27976729]; REXO4 (BioGRID) [PMID 33961781]; RHOT2 (BioGRID) [PMID 22939629]; RIGI (BioGRID) [PMID 32513696]; RIOK1 (BioGRID) [PMID 21081503]; RPF1 (BioGRID) [PMID 33961781]; RPF2 (BioGRID) [PMID 33961781]; RPL10A (BioGRID) [PMID 33961781]; RPL11 (BioGRID) [PMID 33961781].
SRSF5 interacts with RPL13 (BioGRID) [PMID 33961781]; RPL13A (BioGRID) [PMID 33961781]; RPL17 (BioGRID) [PMID 33961781]; RPL18 (BioGRID) [PMID 33961781]; RPL18A (BioGRID) [PMID 33961781]; RPL19 (BioGRID) [PMID 33961781]; RPL21 (BioGRID) [PMID 33961781]; RPL23A (BioGRID) [PMID 33961781]; RPL26 (BioGRID) [PMID 33961781]; RPL26L1 (BioGRID) [PMID 33961781]; RPL3 (BioGRID) [PMID 33961781]; RPL31 (BioGRID) [PMID 33961781]; RPL32 (BioGRID) [PMID 33961781]; RPL36 (BioGRID) [PMID 33961781]; RPL36AL (BioGRID) [PMID 33961781]; RPL37A (BioGRID) [PMID 33961781]; RPL4 (BioGRID) [PMID 33961781]; RPL5 (BioGRID) [PMID 33961781]; RPL6 (BioGRID) [PMID 33961781]; RPL7L1 (BioGRID) [PMID 33961781]; RPL8 (BioGRID) [PMID 33961781]; RPLP0 (BioGRID) [PMID 33961781]; RPLP2 (BioGRID) [PMID 33961781]; RPS10 (BioGRID) [PMID 33961781]; RPS13 (BioGRID) [PMID 33961781].
SRSF5 interacts with RPS15 (BioGRID) [PMID 33961781]; RPS16 (BioGRID) [PMID 33961781]; RPS17 (BioGRID) [PMID 33961781]; RPS19 (BioGRID) [PMID 33961781]; RPS2 (BioGRID) [PMID 26186194, 33961781]; RPS24 (BioGRID) [PMID 33961781]; RPS3 (BioGRID) [PMID 33961781]; RPS3A (BioGRID) [PMID 33961781]; RPS5 (BioGRID) [PMID 33961781]; RPS6 (BioGRID) [PMID 33961781]; RPS6KA1 (IntAct/BioGRID) [PMID 21900206]; RPS8 (BioGRID) [PMID 33961781]; RPS9 (BioGRID) [PMID 33961781]; RPSA (BioGRID) [PMID 33961781]; RPSA2 (BioGRID) [PMID 33961781]; RRP8 (BioGRID) [PMID 33961781]; RRS1 (IntAct/BioGRID) [PMID 28514442, 33961781]; RSBN1 (BioGRID) [PMID 33961781]; RSBN1L (BioGRID) [PMID 33961781]; RSL1D1 (BioGRID) [PMID 33961781, 35831314]; RSL24D1 (BioGRID) [PMID 33961781]; RYBP (IntAct) [PMID 34316702]; S100A9 (BioGRID) [PMID 22939629]; SAP18 (BioGRID) [PMID 22939629]; SART1 (BioGRID) [PMID 22939629].
SRSF5 interacts with SCAF1 (BioGRID) [PMID 33961781]; SCAF11 (BioGRID) [PMID 33961781]; SDF2L1 (BioGRID) [PMID 22863883]; SEPTIN2 (BioGRID) [PMID 22939629]; SEPTIN7 (BioGRID) [PMID 22939629]; SF1 (IntAct) [PMID 26420826]; SF3A1 (BioGRID) [PMID 22939629]; SF3A2 (IntAct/BioGRID) [PMID 17332742]; SF3B1 (BioGRID) [PMID 22939629, 33961781]; SF3B2 (BioGRID) [PMID 33961781]; SF3B6 (BioGRID) [PMID 22939629]; SFPQ (BioGRID) [PMID 22939629]; SFXN3 (BioGRID) [PMID 22939629]; SIRT7 (BioGRID) [PMID 22586326]; SMAD2 (IntAct) [PMID 20195357]; SMN1 (BioGRID) [PMID 22939629]; SMN2 (BioGRID) [PMID 22939629]; SMU1 (BioGRID) [PMID 22939629]; SMURF1 (BIND/HPRD) [PMID 15761153]; SNIP1 (BioGRID) [PMID 30404004]; SNRNP70 (BioGRID) [PMID 29802200]; SNRPF (IntAct/BioGRID) [PMID 22365833]; SNU13 (BioGRID) [PMID 22939629]; SNW1 (IntAct/BioGRID) [PMID 20467437]; SON (BioGRID) [PMID 22939629, 33961781].
SRSF5 interacts with SPECC1L (BioGRID) [PMID 33961781]; SPRTN (BioGRID) [PMID 23254330]; SREK1 (BioGRID/HPRD) [PMID 14559993, 33961781]; SRPK1 (IntAct/BioGRID/HPRD) [PMID 8208298, 32707033]; SRPK2 (IntAct/BioGRID) [PMID 9472028, 23602568, 32707033, 33961781]; SRPK3 (IntAct/BioGRID) [PMID 32707033]; SRRM1 (BioGRID/HPRD) [PMID 9531537, 33961781, 35831314]; SRRM2 (BioGRID) [PMID 22939629, 26344197, 33961781]; SRSF1 (BioGRID) [PMID 9799243, 33961781]; SRSF10 (BioGRID) [PMID 33961781]; SRSF3 (IntAct/BioGRID) [PMID 27173435, 33961781]; SRSF4 (BioGRID/HPRD) [PMID 9531537, 10983978, 33961781, 35831314]; SRSF6 (IntAct/BioGRID/HPRD) [PMID 10983978, 27173435, 33961781, 35831314]; SRSF7 (BioGRID) [PMID 22939629, 33961781]; SRSF8 (BioGRID) [PMID 33961781]; SSB (BioGRID) [PMID 33961781]; STAU1 (BioGRID) [PMID 33961781]; STAU2 (BioGRID) [PMID 33961781]; SURF1 (BioGRID) [PMID 22939629]; SURF4 (BioGRID) [PMID 22939629]; SURF6 (BioGRID) [PMID 33961781]; SUZ12 (BioGRID) [PMID 24457600]; TADA2A (BioGRID) [PMID 20508642]; TAF1 (BIND) [PMID 12808131]; TAGLN (IntAct) [PMID 32774160].
SRSF5 interacts with TENT4B (BioGRID) [PMID 33961781]; THAP12 (BioGRID) [PMID 33961781]; TIAM1 (BioGRID) [PMID 29739365]; TIMM17B (BioGRID) [PMID 22939629]; TIMM50 (BioGRID) [PMID 22939629]; TMCO1 (BioGRID) [PMID 22939629]; TMEM14B (BioGRID) [PMID 22939629]; TMX2 (BioGRID) [PMID 22939629]; TNIP2 (BioGRID) [PMID 27609421]; TNK2 (IntAct/HPRD) [PMID 16169070]; TPR (BioGRID) [PMID 22939629]; TRA2A (BioGRID) [PMID 22939629, 33961781]; TRA2B (BioGRID) [PMID 22939629, 26344197]; TRIM28 (BioGRID) [PMID 32068487]; TRIM67 (BioGRID) [PMID 36215168]; TRMT112 (BioGRID) [PMID 22939629]; TTF1 (BioGRID) [PMID 33961781]; U2AF1 (BioGRID) [PMID 22939629]; U2AF2 (BioGRID) [PMID 22939629]; U2SURP (BioGRID) [PMID 33961781]; UBE2O (BioGRID) [PMID 36273042]; UFL1 (BioGRID) [PMID 32807901]; UQCRC2 (BioGRID) [PMID 22939629]; USP11 (BioGRID) [PMID 36490346]; USP39 (BioGRID) [PMID 22939629].
SRSF5 interacts with UTP14A (BioGRID) [PMID 22939629]; UTP18 (BioGRID) [PMID 33961781]; VASN (BioGRID) [PMID 22939629]; VPS36 (BioGRID) [PMID 22863883]; WDR12 (BioGRID) [PMID 22863883, 33961781]; WDR46 (BioGRID) [PMID 33961781]; WDR74 (BioGRID) [PMID 33961781]; WWP1 (BioGRID) [PMID 35264565]; WWP2 (BioGRID) [PMID 31048545]; XPO1 (BioGRID) [PMID 26673895]; YBX1 (BioGRID) [PMID 33961781]; YBX2 (BioGRID) [PMID 33961781]; YBX3 (BioGRID) [PMID 33961781]; ZBTB11 (BioGRID) [PMID 33961781]; ZBTB2 (BioGRID) [PMID 33301849]; ZBTB24 (BioGRID) [PMID 33961781]; ZC3H10 (BioGRID) [PMID 33961781]; ZC3H18 (BioGRID) [PMID 29298432, 33961781]; ZC3H3 (BioGRID) [PMID 33961781]; ZC3H8 (BioGRID) [PMID 33961781]; ZC3HAV1 (BioGRID) [PMID 33961781]; ZCCHC3 (BioGRID) [PMID 33961781]; ZCRB1 (BioGRID) [PMID 33961781]; ZDHHC5 (IntAct) [PMID 31402609]; ZFP62 (BioGRID) [PMID 33961781].
SRSF5 interacts with ZNF121 (BioGRID) [PMID 33961781]; ZNF184 (BioGRID) [PMID 33961781]; ZNF22 (BioGRID) [PMID 33961781]; ZNF263 (HPRD) [PMID 16169070]; ZNF335 (BioGRID) [PMID 33961781]; ZNF346 (BioGRID) [PMID 33961781]; ZNF512 (BioGRID) [PMID 33961781]; ZNF574 (BioGRID) [PMID 33961781]; ZNF629 (BioGRID) [PMID 33961781]; ZNF646 (BioGRID) [PMID 33961781]; ZNF668 (BioGRID) [PMID 33961781]; ZNF689 (BioGRID) [PMID 33961781]; ZNF768 (BioGRID) [PMID 33961781]; ZNF770 (BioGRID) [PMID 33961781]; ZNF771 (BioGRID) [PMID 33961781]; ZNF777 (BioGRID) [PMID 33961781]; ZNF800 (BioGRID) [PMID 33961781]; ZRANB1 (BioGRID) [PMID 35944360]; ZRSR2 (IntAct/BioGRID) [PMID 32296183]; ZSCAN25 (BioGRID) [PMID 33961781].
SRSF5 is in a complex with ACIN1 (CORUM) [PMID 12226669]; ALYREF (CORUM) [PMID 12226669]; AQR (CORUM) [PMID 12226669]; BCAS2 (CORUM) [PMID 12226669]; BUD13 (CORUM) [PMID 12226669]; BUD31 (CORUM) [PMID 12226669]; CACTIN (CORUM) [PMID 12226669]; CD2BP2 (CORUM) [PMID 12226669]; CDC40 (CORUM) [PMID 12226669]; CDC5L (CORUM) [PMID 12226669]; CDK12 (CORUM) [PMID 12226669]; CFAP20 (CORUM) [PMID 12226669]; CIRBP (CORUM) [PMID 12226669]; CPSF6 (CORUM) [PMID 12226669]; CRNKL1 (CORUM) [PMID 12226669]; CTNNBL1 (CORUM) [PMID 12226669]; CWC15 (CORUM) [PMID 12226669]; CWC22 (CORUM) [PMID 12226669]; DDX17 (CORUM) [PMID 12226669]; DDX23 (CORUM) [PMID 12226669]; DDX39B (CORUM) [PMID 12226669]; DDX3X (CORUM) [PMID 12226669]; DDX41 (CORUM) [PMID 12226669]; DDX46 (CORUM) [PMID 12226669]; DDX5 (CORUM) [PMID 12226669].
SRSF5 is in a complex with DHX15 (CORUM) [PMID 12226669]; DHX16 (CORUM) [PMID 12226669]; DHX38 (CORUM) [PMID 12226669]; DHX8 (CORUM) [PMID 12226669]; DHX9 (CORUM) [PMID 12226669]; DNAJC8 (CORUM) [PMID 12226669]; EFTUD2 (CORUM) [PMID 12226669]; EIF4A3 (CORUM) [PMID 12226669]; ESS2 (CORUM) [PMID 12226669]; HTATSF1 (CORUM) [PMID 12226669]; IGF2BP3 (CORUM) [PMID 12226669]; IK (CORUM) [PMID 12226669]; ISY1 (CORUM) [PMID 12226669]; LSM2 (CORUM) [PMID 12226669]; LSM3 (CORUM) [PMID 12226669]; LSM4 (CORUM) [PMID 12226669]; LSM6 (CORUM) [PMID 12226669]; LSM7 (CORUM) [PMID 12226669]; LUC7L3 (CORUM) [PMID 12226669]; MAGOH (CORUM) [PMID 12226669]; MFAP1 (CORUM) [PMID 12226669]; MOV10 (CORUM) [PMID 12226669]; MTREX (CORUM) [PMID 12226669]; NCBP1 (CORUM) [PMID 12226669]; NCBP2 (CORUM) [PMID 12226669].
SRSF5 is in a complex with NUDT21 (CORUM) [PMID 12226669]; PABPC1 (CORUM) [PMID 12226669]; PAXBP1 (CORUM) [PMID 12226669]; PLRG1 (CORUM) [PMID 12226669]; PPARGC1A (CORUM) [PMID 10983978]; PPIE (CORUM) [PMID 12226669]; PPIH (CORUM) [PMID 12226669]; PPIL1 (CORUM) [PMID 12226669]; PPIL2 (CORUM) [PMID 12226669]; PPIL3 (CORUM) [PMID 12226669]; PPM1G (CORUM) [PMID 12226669]; PPWD1 (CORUM) [PMID 12226669]; PRP4K (CORUM) [PMID 12226669]; PRPF18 (CORUM) [PMID 12226669]; PRPF19 (CORUM) [PMID 12226669]; PRPF3 (CORUM) [PMID 12226669]; PRPF31 (CORUM) [PMID 12226669]; PRPF4 (CORUM) [PMID 12226669]; PRPF40A (CORUM) [PMID 12226669]; PRPF6 (CORUM) [PMID 12226669]; PRPF8 (CORUM) [PMID 12226669]; PUF60 (CORUM) [PMID 12226669]; RBM15 (CORUM) [PMID 12226669]; RBM17 (CORUM) [PMID 12226669]; RBM22 (CORUM) [PMID 12226669].
SRSF5 is in a complex with RBM25 (CORUM) [PMID 12226669]; RBM39 (CORUM) [PMID 12226669]; RBM8A (CORUM) [PMID 12226669]; RNPS1 (CORUM) [PMID 12226669]; SART1 (CORUM) [PMID 12226669]; SF1 (CORUM) [PMID 12226669]; SF3A1 (CORUM) [PMID 12226669]; SF3A2 (CORUM) [PMID 12226669]; SF3A3 (CORUM) [PMID 12226669]; SF3B1 (CORUM) [PMID 12226669]; SF3B2 (CORUM) [PMID 12226669]; SF3B3 (CORUM) [PMID 12226669]; SF3B4 (CORUM) [PMID 12226669]; SF3B6 (CORUM) [PMID 12226669]; SLU7 (CORUM) [PMID 12226669]; SMNDC1 (CORUM) [PMID 12226669]; SMU1 (CORUM) [PMID 12226669]; SNRNP200 (CORUM) [PMID 12226669]; SNRNP27 (CORUM) [PMID 12226669]; SNRNP40 (CORUM) [PMID 12226669]; SNRNP70 (CORUM) [PMID 12226669]; SNRPA (CORUM) [PMID 12226669]; SNRPA1 (CORUM) [PMID 12226669]; SNRPB (CORUM) [PMID 12226669]; SNRPB2 (CORUM) [PMID 12226669].
SRSF5 is in a complex with SNRPC (CORUM) [PMID 12226669]; SNRPD1 (CORUM) [PMID 12226669]; SNRPD2 (CORUM) [PMID 12226669]; SNRPD3 (CORUM) [PMID 12226669]; SNRPE (CORUM) [PMID 12226669]; SNRPF (CORUM) [PMID 12226669]; SNRPG (CORUM) [PMID 12226669]; SNU13 (CORUM) [PMID 12226669]; SNW1 (CORUM) [PMID 12226669]; SPEN (CORUM) [PMID 12226669]; SRRM1 (CORUM) [PMID 12226669]; SRRM2 (CORUM) [PMID 12226669]; SRRT (CORUM) [PMID 12226669]; SRSF1 (CORUM) [PMID 12226669]; SRSF11 (CORUM) [PMID 12226669]; SRSF2 (CORUM) [PMID 12226669]; SRSF3 (CORUM) [PMID 12226669]; SRSF4 (CORUM) [PMID 10983978, 12226669]; SRSF6 (CORUM) [PMID 10983978, 12226669]; SRSF7 (CORUM) [PMID 12226669]; SRSF9 (CORUM) [PMID 12226669]; SYF2 (CORUM) [PMID 12226669]; TCERG1 (CORUM) [PMID 12226669]; TFIP11 (CORUM) [PMID 12226669]; THOC1 (CORUM) [PMID 12226669].
SRSF5 is in a complex with THOC2 (CORUM) [PMID 12226669]; THOC3 (CORUM) [PMID 12226669]; THOC5 (CORUM) [PMID 12226669]; THOC6 (CORUM) [PMID 12226669]; THOC7 (CORUM) [PMID 12226669]; TRA2B (CORUM) [PMID 12226669]; TRIR (CORUM) [PMID 12226669]; TXNL4A (CORUM) [PMID 12226669]; U2AF1 (CORUM) [PMID 12226669]; U2AF2 (CORUM) [PMID 12226669]; U2SURP (CORUM) [PMID 12226669]; USP39 (CORUM) [PMID 12226669]; VIRMA (CORUM) [PMID 12226669]; WBP11 (CORUM) [PMID 12226669]; WTAP (CORUM) [PMID 12226669]; XAB2 (CORUM) [PMID 12226669]; ZNF207 (CORUM) [PMID 12226669].